Dendritic cell, Skin, Myeloma
Mus musculus, CellMarker 2.0

Cell Ontology: CL:0000451
Papers: Combined BRAF, MEK, and CDK4/6 Inhibition Depletes Intratumoral Immune-Potentiating Myeloid Populations in Melanoma. Cancer immunology research 2020 (PMID 33303574)
Tissue: Skin
Condition: Myeloma

Marker genes (2):
- H2 (histocompatibility-2, MHC): experiment (PMID 33303574)
- Itgax (integrin alpha X): experiment (PMID 33303574)
